WDR77
Homo sapiens, Harmonizome dataset NURSA Protein-Protein Interactions

WD repeat domain 77. WDR77 is a component of the 20S PRMT5 (MIM 604045)-containing methyltransferase complex, which modifies specific arginines to dimethylarginines in several spliceosomal Sm proteins (see MIM 601061). This modification targets Sm proteins to the survival of motor neurons (SMN) complex (see MIM 600354) for assembly into small nuclear ribonucleoprotein core particles (Friesen et al., 2002 [PubMed 11756452]).[supplied by OMIM, Mar 2008] (NCBI Entrez Gene Database, 79084)

Link: http://www.ncbi.nlm.nih.gov/gene/79084
Set type: interacting protein
Association: protein-protein associations by co-occurrence of proteins in complexes recovered using IP-MS
Measurement: protein complex by immuno-precipitation followed by mass spectrometry

Genes (1):
- PRMT5 (protein arginine methyltransferase 5)
